# SWI1

Organism: Saccharomyces cerevisiae
Source: YeastEnrichr library PPI Hubs BioGRID 2018
Set type: interaction partners of the named gene

Genes (62):
- APM3 (Apm3p)
- ARP7 (Arp7p)
- ARP9 (Arp9p)
- CCR4 (CCR4-NOT core exoribonuclease subunit CCR4)
- CDC4 (SCF ubiquitin ligase complex subunit CDC4)
- CMR1 (Cmr1p)
- CNN1 (centromere-binding protein CNN1)
- CRM1 (exportin CRM1)
- CUS1 (U2 snRNP complex subunit CUS1)
- DAD4 (Dad4p)
- DHH1 (DExD/H-box ATP-dependent RNA helicase DHH1)
- DSN1 (MIND complex subunit DSN1)
- GCN4 (amino acid starvation-responsive transcription factor GCN4)
- GCN5 (histone acetyltransferase GCN5)
- HAP4 (transcription factor HAP4)
- HEK2 (Hek2p)
- HHF1 (histone H4)
- HHF2 (histone H4)
- HHT1 (histone H3)
- HHT2 (histone H3)
- HSP82 (Hsp90 family chaperone HSP82)
- ISW1 (chromatin-remodeling ATPase ISW1)
- ISW2 (DNA translocase)
- ITC1 (Itc1p)
- LSM1 (Lsm1p)
- MED7 (mediator complex subunit MED7)
- MPT5 (Mpt5p)
- MSL1 (U2 snRNP complex subunit MSL1)
- MSL5 (mRNA splicing protein MSL5)
- MUD2 (Mud2p)
- NDC80 (kinetochore-associated Ndc80 complex subunit NDC80)
- PDR1 (drug-responsive transcription factor PDR1)
- PRP18 (mRNA splicing protein PRP18)
- PRP43 (DEAH-box ATP-dependent RNA helicase PRP43)
- PRP8 (U4/U6-U5 snRNP complex subunit PRP8)
- PUB1 (Pub1p)
- PUF2 (Puf2p)
- PUF3 (mRNA-binding protein PUF3)
- RCK1 (putative serine/threonine protein kinase RCK1)
- RPC82 (DNA-directed RNA polymerase III subunit C82)
- RTT102 (Rtt102p)
- SIZ1 (SUMO ligase SIZ1)
- SMC1 (cohesin subunit SMC1)
- SNF11 (Snf11p)
- SNF12 (Snf12p)
- SNF2 (SWI/SNF catalytic subunit SNF2)
- SNF5 (Snf5p)
- SNF6 (Snf6p)
- SNP1 (U1 snRNP complex subunit SNP1)
- SPC24 (kinetochore-associated Ndc80 complex subunit SPC24)
- SPC25 (kinetochore-associated Ndc80 complex subunit SPC25)
- SPT10 (Spt10p)
- SPT2 (Spt2p)
- SPT21 (Spt21p)
- SRB4 (Srb4p)
- SSB2 (Hsp70 family ATPase SSB2)
- SWI1 (Swi1p)
- SWI3 (Swi3p)
- SWP82 (Swp82p)
- TAF14 (TATA-binding protein-associated factor TAF14)
- VPS1 (dynamin-like GTPase VPS1)
- YAP1 (DNA-binding transcription factor YAP1)
